# protein/peptide distribution: abnormal (part 1 of 8)

Organism: Saccharomyces cerevisiae S288C
Source: Saccharomyces Genome Database phenotype annotations

The location(s) where the specified protein is found within the cell.

Genes whose perturbation gives this phenotype (1059):
- AAD4: null, systematic mutation set, type I mutants display a dot-like intracellular localization in addition to plasma membrane labeling PMID:16330752
- ABF1: conditional, systematic mutation set, elevated temperature (37°C), class I mutant; partial phenotype with some displaying asymmetric localization of Ace2p in telophase PMID:32878900
- ABP1: null, classical genetics, loss of actin cortical patch localization PMID:9190214; unspecified, classical genetics, localization to actin cortical patch is absent and Ark1p becomes diffuse and delocalized; similar re PMID:11668184; unspecified, classical genetics, localization to actin cortical patch is strongly reduced; similar results obtained when SH3 domain i PMID:11668184; 1 more
- ACE2: null, classical genetics, alpha-factor block release, localization to the daughter cell nucleus at the end of mitosis is lost; localization to the bud tip PMID:11747810; null, classical genetics, foci located in the interior of the nucleus rather than correctly positioned at the periphery PMID:19001125
- ACO1 (aconitate hydratase ACO1): null, classical genetics, cytosolic activity and protein levels of fumarase are decreased, although total cellular fumarase ac PMID:19415796
- ACT1: reduction of function, classical genetics, Aip1p dynamics are restricted, rate of movement roughly half that seen in wild type PMID:25146730
- ADA2 (chromatin-binding transcription regulator ADA2): null, systematic mutation set, type I mutants display a dot-like intracellular localization in addition to plasma membrane labeling PMID:16330752
- ADE16: null, systematic mutation set, type II mutants exhibit exaggerated vacuolar and reduced plasma membrane labeling PMID:16330752
- ADK1: null, systematic mutation set, Pdr16-Cherry no longer targeted to lipid droplets (LD) PMID:29187527
- ADO1: null, systematic mutation set, type II mutants exhibit exaggerated vacuolar and reduced plasma membrane labeling PMID:16330752
- ADY3: null, homozygous diploid, late meiosis II, Smk1p localizes to puncta along the prospore membrane but does not localize to the leading edge of t PMID:33466572
- AFG1: null, classical genetics, Reporter is partially cytosolic and partially peroxisomal PMID:19118449; null, systematic mutation set, Reporter is partially cytosolic and partially peroxisomal PMID:19118449
- AFG2: conditional, classical genetics, elevated temperature (37°C), accumulates in the cytoplasm rather than being predominantly nucleoplasmic at steady state PMID:23045392
- AFR1: null, classical genetics PMID:18552279; null, classical genetics, alpha-factor PMID:18552279
- AGE2: null, systematic mutation set, reduction in the targeting and integration of an Oxa1-Ura3 fusion protein into the mitochondria inne PMID:30213914
- AIM21: null, classical genetics, localization of Abp1 to endocytic sites is increased PMID:28706108; null, classical genetics, localization of Cap1 to endocytic sites is reduced PMID:28706108; null, classical genetics, localization of Tda2p to endocytic sites is absent in the null mutant PMID:28706108; 3 more
- AIM22: null, classical genetics PMID:16361226
- AIM32: null, systematic mutation set, reduction in the targeting and integration of an Oxa1-Ura3 fusion protein into the mitochondria inne PMID:30213914
- AIM44: null, classical genetics, Nba1p fails to localize to the cell division site and to cytokinesis remnants (CRMs) PMID:25416945; null, classical genetics, Nis1p fails to localize to the cell division site and to cytokinesis remnants (CRMs) PMID:25416945; reduction of function, classical genetics, impaired localization of Nba1p to the cell division site and to cytokinesis remnants (CRMs) PMID:25416945; 3 more
- AIP1: null, classical genetics, Cof1p accumulates on actin cables PMID:31913750
- AIT1 (Ait1p): null, classical genetics, Increased number of cells with Kog1-YFP foci than in wild-type cells in both rich and nitrogen deple PMID:36047762
- AKL1: activation, classical genetics, reduction in the time that Sla1p remains at actin cortical patches, due to faster dissociation PMID:28069741
- AKR1: null, systematic mutation set, type I mutants display a dot-like intracellular localization in addition to plasma membrane labeling PMID:16330752
- ALD2: null, systematic mutation set, type II mutants exhibit exaggerated vacuolar and reduced plasma membrane labeling PMID:16330752
- ALE2: null, systematic mutation set, type I and II mutants display a dot-like intracellular localization, exaggerated vacuolar labeling,  PMID:16330752
- ALG5: null, homozygous diploid, increased localization to the mother-daughter bud neck PMID:11452010
- ALG6: null, homozygous diploid, increased localization to the mother-daughter bud neck PMID:11452010
- ALG8: null, homozygous diploid, increased localization to the mother-daughter bud neck PMID:11452010
- ALY2: null, systematic mutation set, type II mutants exhibit exaggerated vacuolar and reduced plasma membrane labeling PMID:16330752
- AME1: conditional, classical genetics, elevated temperature (37°C) | alpha-factor block release, fails to release Cdc14p from the nucleolus during spindle pole separation PMID:19952112
- AMN1: null, classical genetics, increased accumulation of Ace2p in daughter cell nuclei where the null allele restores separation of PMID:30273335
- ANK1: null, classical genetics, in contrast to wt cells where Myo3p localizes to endocytic patches, in the null mutant a portion of  PMID:37531259; null, classical genetics, in contrast to wt cells where Myo5p localizes to endocytic patches, in the null mutant a portion of  PMID:37531259
- ANP1: null, systematic mutation set, vacuolar staining is absent but delivery to the plasma membrane is normal or enhanced PMID:16330752
- ANY1: null, classical genetics, strong reduction in sorting of the plasma membrane-localized methionine permease Mup1p to the vacuol PMID:40047640
- APC5: conditional, systematic mutation set, elevated temperature (37°C), class I mutant; partial phenotype with some displaying asymmetric localization of Ace2p in telophase PMID:32878900
- APE1: null, classical genetics, Atg11p is distributed throughout the cytosol rather than localized to the PAS PMID:15659643
- APJ1: null, classical genetics, localization of Cmr1p to nuclear foci in response to MMS treatment is increased relative to wild typ PMID:22842922; null, classical genetics, localization of Pph21p to nuclear foci in response to MMS treatment is decreased relative to wild ty PMID:22842922
- APL2: null, systematic mutation set, vacuolar staining is absent but delivery to the plasma membrane is normal or enhanced PMID:16330752
- APL5: null, systematic mutation set, vacuolar staining is absent but delivery to the plasma membrane is normal or enhanced PMID:16330752; null, classical genetics, mislocalizes to the vacuolar lumen PMID:16855025
- APL6: null, classical genetics PMID:9335339
- APM1: null, systematic mutation set, vacuolar staining is absent but delivery to the plasma membrane is normal or enhanced PMID:16330752
- APM3: null, classical genetics PMID:9335339; null, classical genetics, accumulates in cytoplasmic vesicles and tubules PMID:9335339; null, classical genetics, Sna2p is mislocalized to the plasma membrane PMID:20406419
- APQ12: null, classical genetics, permissive temperature (23°C), NPC cytoplasmic filament proteins are mislocalized to foci; similar results for Gle1p, Nup82p, and N PMID:17724120; null, classical genetics, permissive temperature (23°C), mislocalization of mRNA export factor that shuttles between the nucleus and cytoplasm PMID:17724120; null, classical genetics, permissive temperature (23°C), studs or bright foci around the nuclear periphery rather than uniform punctate distribution; similar PMID:17724120; 2 more
- ARC35: conditional, classical genetics, elevated temperature (37°C), localization of Cmd1p to sites of active growth at the cell cortex is absent PMID:10749918
- ARE2: null, classical genetics PMID:18628907
- ARF1: null, classical genetics, increased quantity of Chs3p located at the bud neck with partial accumulation at aberrant TGN/EE str PMID:33978245
- ARG1: null, classical genetics, in peptide resistant arg1 mutant, peptide accumulates in vacuoles PMID:23349973
- ARG82: null, systematic mutation set, type I mutants display a dot-like intracellular localization in addition to plasma membrane labeling PMID:16330752
- ARL1: null, classical genetics PMID:21562219; null, classical genetics, nitrogen starvation | elevated temperature (37°C), anterograde transport of Atg9p from the TGN to the PAS is blocked during heat stress in an atg1 muta PMID:27462928; null, systematic mutation set, reduction in the targeting and integration of an Oxa1-Ura3 fusion protein into the mitochondria inne PMID:30213914
- ARL3: null, classical genetics, mislocalization of Arl1p, a Golgi-derived protein, to the cytosol PMID:15077114; null, classical genetics PMID:21562219
- ARO2: null, systematic mutation set, vacuolar staining is absent but delivery to the plasma membrane is normal or enhanced PMID:16330752
- ARO9: null, systematic mutation set, type I mutants display a dot-like intracellular localization in addition to plasma membrane labeling PMID:16330752
- ARP3: conditional, systematic mutation set, elevated temperature (37°C), class I mutant; partial phenotype with some displaying asymmetric localization of Ace2p in telophase PMID:32878900
- ARP5: null, classical genetics PMID:12206772
- ARV1: null, classical genetics, alpha-factor (1 hr), 2-fold decrease in polarization of Ste5-GFP PMID:21098723; null, classical genetics, permissive temperature (25°C), mislocalization of Gas1p to the ER; suppressed at 37 deg C PMID:32449190; null, classical genetics, Erg11 is mislocalized; accumulation of globular aggregates and punctuate structures, compared to the PMID:32678853; 1 more
- ASA1: conditional, classical genetics, nutrient-rich medium | elevated temperature (37°C), precocious nuclear localization under nutrient-rich conditions PMID:21552543
- ASC1: null, classical genetics, Lsm1p fails to localize to P-bodies specifically in the presence of hydroxyurea; localization to P-b PMID:22842922
- ASF1: null, classical genetics, no obvious foci; diffused fluorescence in the entire nucleus PMID:19001125
- ASI1: null, classical genetics, Erg11p is concentrated at the nuclear ER rather than distributed throughout the ER PMID:25236469
- ASR1: overexpression, classical genetics, Cla4p and Cdc5p remain cytoplasmic rather than localizing to the cortex of the mother-bud neck as in PMID:25646695
- ATG1: null, classical genetics, Atg2p is uniformly dispersed within the cytosol PMID:11382761; null, classical genetics, Atg23p is present only in the PAS, and not in non-PAS locations as in wild type PMID:14723849; null, classical genetics, Atg9p is present only in the PAS, and not in non-PAS locations as in wild type PMID:14723849; 4 more
- ATG10: null, classical genetics, Atg8p is not localized to the PAS as in wild type PMID:11689437
- ATG11: reduction of function, classical genetics, Atg1p is not localized to the PAS as in wild type PMID:15659643; reduction of function, classical genetics, Atg8p is not localized to the PAS as in wild type PMID:15659643; reduction of function, classical genetics, localization of Atg20p to the PAS is decreased PMID:15659643; 5 more
- ATG12: null, classical genetics, Atg8p is uniformly dispersed within the cytosol PMID:11149920; null, classical genetics, Atg8p is not localized to the PAS as in wild type PMID:11689437
- ATG13 (serine/threonine protein kinase regulatory subunit ATG13): null, classical genetics, Atg9p localization to tubulovesicular clusters, a precursor to the phagophore assembly site (PAS) is PMID:20855505
- ATG14: null, classical genetics, Atg5p is not localized to the PAS PMID:11689437; null, classical genetics, Atg8p is not localized to the PAS as in wild type PMID:11689437; null, classical genetics, Atg2p is uniformly dispersed within the cytosol PMID:11382761; 3 more
- ATG16: null, classical genetics, Atg5p is not localized to the PAS PMID:11689437; null, classical genetics, Atg8p is not localized to the PAS as in wild type PMID:11689437; null, classical genetics, recruitment of Atg5p to the pre-autophagosomal structure is greatly reduced PMID:25691244
- ATG18: null, classical genetics, nitrogen starvation, large reduction in the Atg8p puncta, which correspond to autophagosomes, in the nitrogen starved nul PMID:40956874; null, classical genetics, nitrogen starvation, significant reduction in Atg16p puncta, indicative of membrane localization on autophagosomes, in th PMID:40956874; reduction of function, classical genetics, nitrogen starvation, reduction in Atg16p puncta, indicative of membrane localization on autophagosomes, in the nitrogen s PMID:40956874; 2 more
- ATG19: null, classical genetics, Ams1p is not delivered to the vacuole PMID:11430817; null, classical genetics, Atg11p is distributed throughout the cytosol rather than localized to the PAS PMID:15659643
- ATG20: null, systematic mutation set, type I mutants display a dot-like intracellular localization in addition to plasma membrane labeling PMID:16330752
- ATG21: null, systematic mutation set, vacuolar staining is absent but delivery to the plasma membrane is normal or enhanced PMID:16330752; overexpression, classical genetics, CPY is secreted PMID:18769150; null, classical genetics, recruitment of Atg16p to the pre-autophagosomal structure is reduced PMID:25691244; 2 more
- ATG3: null, classical genetics, Atg8p is not localized to the PAS as in wild type PMID:11689437
- ATG38: null, classical genetics, decreased localization of PtdIns-3-kinase complex I subunits to the pre-autophagosomal structure (PA PMID:24165940
- ATG39: null, systematic mutation set, type II mutants exhibit exaggerated vacuolar and reduced plasma membrane labeling PMID:16330752; reduction of function, classical genetics, Atg39p mislocalizes to the endoplasmic reticulum compared to wt where it localizes to the outer nucl PMID:35061008
- ATG4: null, classical genetics, Atg8p is not localized to the PAS as in wild type PMID:11689437
- ATG5: null, classical genetics, Atg8p is uniformly dispersed within the cytosol PMID:11149920; null, classical genetics, Atg8p is not localized to the PAS as in wild type PMID:11689437
- ATG7: null, classical genetics, Atg8p is uniformly dispersed within the cytosol PMID:11149920; null, classical genetics, Atg8p is not localized to the PAS as in wild type PMID:11689437; null, classical genetics, nitrogen starvation, starvation-induced vacuolar membrane foci containing Tag1p are less abundant PMID:33536246
- ATG8: null, classical genetics, Increased cytoplasmic localization of GFP-amyloid-beta42 with decreased localization to vacuole memb PMID:31962153; null, classical genetics, early stationary phase, decrease in the quantity of Hfl1p at the vacuolar surface increased localization to the vacuolar lum PMID:34088313; null, classical genetics, α-factor (10μM), null mutant has a 4-fold increase in α-factor treated cells with vacuoles that lack significant Ste2 PMID:40945725
- ATG9: null, classical genetics, Atg5p is not localized to the PAS PMID:11689437; null, classical genetics, Atg8p is not localized to the PAS as in wild type PMID:11689437; null, classical genetics, Atg2p is uniformly dispersed within the cytosol PMID:11382761; 3 more
- ATP14: null, systematic mutation set, type I mutants display a dot-like intracellular localization in addition to plasma membrane labeling PMID:16330752
- ATP17: null, systematic mutation set, type I mutants display a dot-like intracellular localization in addition to plasma membrane labeling PMID:16330752
- ATS1: null, systematic mutation set, type II mutants exhibit exaggerated vacuolar and reduced plasma membrane labeling PMID:16330752
- AXL2: null, classical genetics, majority of Axl1p fails to localize to the mother-bud neck and the division site during M and G1 pha PMID:22553209
- AYR1: null, classical genetics, accumulates in the Golgi in addition to the plasma membrane PMID:16330752; null, systematic mutation set, type I mutants display a dot-like intracellular localization in addition to plasma membrane labeling PMID:16330752
- BBC1: null, classical genetics, localization of Aim21p to endocytic sites is drastically reduced PMID:28706108; null, classical genetics, localization of Tda2p to endocytic sites is drastically reduced PMID:28706108; null, classical genetics, actin cortical patch localization of a polyproline region (1-2) containing, N-term. fragment (aa 1-1 PMID:29467252; 1 more
- BBP1: conditional, classical genetics, elevated temperature (37°C), recruitment of Mps2p to the new SPB duplication plaque is defective PMID:11952896; conditional, classical genetics, elevated temperature (34°C) | nocodazole block release, decreased localization of Cdc5p to the SPB PMID:14767068
- BCY1: null, classical genetics, filamentous growth conditions, localization shift to nucleus impaired PMID:18417610; unspecified, classical genetics, localization of Bcy1p changes from nuclear to cytoplasmic when a NuA4-dependent acetylation site is  PMID:33253187; null, classical genetics, glucose-starvation, hyperactive PKA signaling prevents both nucleus-vacuole junction formation and targeting of Snd3p to PMID:33472077
- BDF1 (chromatin-binding protein BDF1): null, systematic mutation set, type I and II mutants display a dot-like intracellular localization, exaggerated vacuolar labeling,  PMID:16330752; null, classical genetics, decreased recruitment of RPA to double-strand breaks (DSBs) in a strain where HO is used to induce a PMID:34056863; null, classical genetics, decreased recruitment of Rad51p to double-strand breaks (DSBs) in a strain where HO is used to induc PMID:34056863; 3 more
- BEM1: conditional, classical genetics, permissive temperature, unable to maintain localization of Cdc24p at the tip of small buds PMID:11927541
- BEM2: conditional, classical genetics, elevated temperature (34°C), reduction in Spc42p incorporation into SPBs PMID:12486115; null, classical genetics, nutrient starvation-induced block release, accumulate Cdc24p at multiple cortical sites rather than a single site as observed in wildtype cells PMID:17914457
- BEM3: null, classical genetics, reduced localization of mutated Scs2p to the bud tip PMID:17984322
- BEM4: null, classical genetics PMID:16361226
- BET2: conditional, systematic mutation set, elevated temperature (37°C), class I mutant; partial phenotype with some displaying asymmetric localization of Ace2p in telophase PMID:32878900
- BFA1: null, classical genetics, reduction in the localization of Cdc14p at the spindle pole body (SPB) relative to wt PMID:39474039
- BIK1: null, classical genetics, large reduction in the localization of Bim1p to the 2 uM circle STB PMID:28004422; null, classical genetics, reduction in the localization of Kip1p to the 2 uM circle STB PMID:28004422; repressible, classical genetics, decrease in the levels of nuclear Bim1p and increased levels of cytoplasm Bim1p; decrease levels of  PMID:36884292; 2 more
- BIL2: null, classical genetics, accumulates in the Golgi in addition to the plasma membrane PMID:16330752; null, systematic mutation set, reporter displays dot-like intracellular localization; vacuolar staining is absent; delivery to the  PMID:16330752; null, classical genetics, α-factor (100μM), Bni1p prematurely disappears from the first mating projection tip; remnants remain at the first mati PMID:38656798
- BIM1: null, classical genetics, loss of signal on both the intranuclear spindle and the cytoplasmic microtubules in an xpo1-1 backgr PMID:26906737; null, classical genetics, large reduction in the localization of Bik1p to the 2 uM circle STB PMID:28004422; null, classical genetics, reduction in the localization of Kip1p to the 2 uM circle STB PMID:28004422; 14 more
- BIR1: unspecified, classical genetics, localization of Cbf2p (Ndc10p) to the anaphase spindle is prevented PMID:16381814; unspecified, classical genetics, localization of Cbf2p (Ndc10p) to the anaphase spindle and midzone is prevented, but localization to PMID:16381814; conditional, classical genetics, elevated temperature (37°C), mislocalizes to foci near the edge of the nucleus PMID:19056681; 1 more
- BLM10 (proteasome activator BLM10): null, classical genetics, most proteasome core particles exported to cytoplasm rather than sequestered in proteasome storage g PMID:23982732
- BNI1: null, classical genetics, decreased localization of Kar9p to a single dot at the bud tip (14% vs 85% in wt) in medium-to-large PMID:10085294; null, classical genetics, alpha-factor, Kar9p localizes in either a line pattern (37%) or in a speckled pattern (41%) throughout the shmoo r PMID:10085294; null, homozygous diploid, fail to concentrate Sec4p at the bud tip during apical growth, and at the mother-bud neck (division  PMID:10866679; 4 more
- BNI5 (Bni5p): null, classical genetics, loss of Myo1p targeting to the division site in cells prior to cytokinesis PMID:21173112
- BNR1: null, classical genetics, weak association of Bud6p with the bud neck prior to cytokinesis PMID:18957510
- BOI2: null, classical genetics PMID:19782078
- BOL3: null, systematic mutation set, type I mutants display a dot-like intracellular localization in addition to plasma membrane labeling PMID:16330752
- BRE1: null, classical genetics PMID:12206772
- BRE2: null, classical genetics, no obvious foci; diffused fluorescence in the entire nucleus PMID:19001125; null, systematic mutation set, Pdr16-Cherry no longer targeted to lipid droplets (LD) PMID:29187527
- BRE4: null, classical genetics PMID:18628907; null, classical genetics, increased amounts of Ccw14p in culture supernatant PMID:18628907; null, classical genetics, increased amounts of Cwp1p in culture supernatant PMID:18628907
- BRE5: conditional, classical genetics, Ktr3p is mislocalized to the vacuole lumen rather than Golgi-like puncta and ER in wt cells PMID:32673164; null, classical genetics, Ktr3p is mislocalized to the vacuole lumen rather than Golgi-like puncta in wt cells PMID:32673164; null, classical genetics, Mnn11p is partially mislocalized to the vacuole, with some wt Golgi-like puncta in YEPD; however in  PMID:32673164; 2 more
- BRL1: conditional, classical genetics, Nup82p is absent from the nuclear periphery, and aberrantly localized to large punctate structures;  PMID:26432634; overexpression, classical genetics, loss of uniform nuclear envelope distribution of the cytoplasmic nucleoporin Nsp1p; 35% of cells dis PMID:35293775; overexpression, classical genetics, loss of uniform nuclear envelope distribution of the cytoplasmic nucleoporin Nup159p; 43% of cells d PMID:35293775; 2 more
- BRO1: null, systematic mutation set, vacuolar staining is absent but delivery to the plasma membrane is normal or enhanced PMID:16330752; null, classical genetics, endosomal localization is lost and Doa4N-GFP becomes diffusely distributed PMID:17446860
- BRR6: conditional, classical genetics, reduced temperature (18°C), Nup82p and other cytoplasmic filament nucleoporins, such as Nup159p, are mislocalized PMID:20016074; overexpression, classical genetics, overexpression impairs the nuclear envelope (NE) localization of most Nups which accumulate as dots  PMID:41699387; overexpression, classical genetics, overexpression results in impaired localization of Brl1p to the nuclear envelope PMID:41699387; 2 more
- BSP1: null, classical genetics, peak intensity of Abp1p at endocytic sites is reduced by 13% relative to wt PMID:38088874; null, classical genetics, peak intensity of Arc18p at endocytic sites is increased by 17% relative to wt PMID:38088874; null, classical genetics, peak intensity of Cap1p at endocytic sites is reduced by 17% relative to wt PMID:38088874; 1 more
- BTN2: null, classical genetics PMID:12456008; null, classical genetics, mislocalizes to the vacuole PMID:12615067; null, classical genetics, elevated temperature (37°C), strong reduction in Sis1-positive foci compared with wild-type in heat stressed cells PMID:22718905; 2 more
- BUB1: reduction of function, classical genetics, decreased localization to centromeres, increased localization to spindle pole bodies PMID:18081426; null, classical genetics, accumulates in the nucleus but fails to localize to the kinetochore PMID:16357219; null, homozygous diploid, sporulating cells, fails to localize to the kinetochore in meiotic cells PMID:16357219
- BUB3: null, systematic mutation set, mutant exhibits increased spontaneous formation of perinuclear foci containing Cmr1p PMID:25817432
- BUD14: null, classical genetics, delay in the disappearance of Cdc14p from the daughter spindle pole body (SPB) upon mitotic exit rel PMID:39474039; reduction of function, classical genetics, delay in the disappearance of Cdc14p from the daughter spindle pole body (SPB) upon mitotic exit PMID:39474039; null, classical genetics, G1, increase in the levels of outer plaque protein Spc72p and Nud1p at the SPB of unbudded G1 phase cell PMID:39296336; 8 more
- BUD2 (GTPase-activating protein BUD2): null, classical genetics, disrupts the polarized location of Mfb1p to the mother cell tip with increased localization to the m PMID:35281729
- BUD20: null, classical genetics, strong nuclear accumulation PMID:23045392
- BUD26: null, systematic mutation set, type I mutants display a dot-like intracellular localization in addition to plasma membrane labeling PMID:16330752
- BUD27: null, classical genetics, accumulates in the Golgi in addition to the plasma membrane PMID:16330752; null, systematic mutation set, type I mutants display a dot-like intracellular localization in addition to plasma membrane labeling PMID:16330752; null, classical genetics, Rpa190p-HA localizes to the cytoplasm rather than being primarily nucleolar PMID:23459708; 4 more
- BUD3: overexpression, classical genetics, mislocalization of Cdc3p to multiple abnormal septin shaped rings found throughout the elongated bud PMID:11134078; null, classical genetics, Bud4p initially localizes to the mother-bud neck like wt, but appears as dispersed fragmented rings  PMID:22553209
- BUD32: null, classical genetics PMID:16361226
- BUD4: null, classical genetics, reorganization into a double septin ring impaired, instead forming bars parallel to the mother-bud a PMID:22185758; null, classical genetics, Bud3p fails to localize to the mother-bud neck, as it does in wt cells; Bud3p double rings at the di PMID:22553209; null, classical genetics, loss of Axl2p double ring staining at the mother-bud neck in large budded cells; some cells concentr PMID:22553209; 2 more
- BUD5: null, classical genetics, disrupts the polarized location of Mfb1p to the mother cell tip with increased localization to the m PMID:35281729
- BUD6: null, classical genetics, decreased localization of Kar9p to a single dot at the bud tip (38% vs 85% in wt) in medium-to-large PMID:10085294; null, classical genetics, alpha-factor, Kar9p localizes as a line at the shmoo tip (37% vs 8% in wt), rather than being concentrated as a si PMID:10085294; null, homozygous diploid, fail to concentrate Sec4p at the bud tip during apical growth, and at the mother-bud neck (division  PMID:10866679; 2 more
- BUG1: null, classical genetics, mislocalization of Grh1p from the early Golgi membrane to the cytosol PMID:17261844; null, classical genetics PMID:22144692
- BUR2: null, classical genetics, decrease in the nuclear:cytoplasmic ratio of Rpb1p, suggestive of a positive regulatory role in RNAP PMID:34180355
- CAF4: null, classical genetics, significant reduction in the number of Dnm1p puncta that are persistently localized at the cell cort PMID:23341591
- CAP1: null, homozygous diploid, localization diffuse in the bud and mother cell PMID:11452010; null, homozygous diploid, localization of Bud8p to growing bud tips, which will become the distal poles of the newborn daughte PMID:24039741; null, homozygous diploid, localization of Rax2p to growing bud tips, which will become the distal poles of the newborn daughte PMID:24039741; 1 more
- CAP2: null, classical genetics PMID:2179733; null, classical genetics, Bni1p colocalizes with 75.5% of actin patches in the null mutant, as opposed to wt where Bni1p punct PMID:36729023; null, classical genetics, Bnr1p colocalizes with 9.6% of actin patches in the null mutant, as opposed to wt where the majority PMID:36729023; 1 more
- CAX4: null, homozygous diploid, systematic mutation set PMID:19064668
- CBF2 (Cbf2p): conditional, classical genetics, elevated temperature (37°C), localization of Scm3p to centromeres is strongly reduced PMID:17569568; conditional, classical genetics, elevated temperature (37°C), localization of Slx5p to centromeres is nearly completely eliminated PMID:23785440; conditional, classical genetics, elevated temperature (37°C), ~6-10 fold reduction in the association of Pat1p with CEN1, CEN3 and CEN5 DNA at the nonpermissive t PMID:23893485; 1 more
- CBK1: null, classical genetics, Ace2p is present in both mother and daughter cell nuclei rather than being asymmetrically localized  PMID:11747810; null, classical genetics, alpha-factor block release, localization to the bud tip and bud neck is lost during budding and Mob2p localizes to both mother a PMID:11747810; null, classical genetics, localizes weakly to both mother and daughter cell nuclei at the end of mitosis rather than being res PMID:12972564; 1 more

Child terms with annotated genes: protein/peptide distribution: abnormal (dimethyl diselenide) (1); protein/peptide distribution: abnormal (sirolimus) (14); protein/peptide distribution: abnormal (methyl methanesulfonate) (9); protein/peptide distribution: abnormal (1-NM-PP1) (2); protein/peptide distribution: abnormal (latrunculin A) (2); protein/peptide distribution: abnormal (disodium 4,7-diphenyl-1,10-phenanthroline 4',4''-disulfonate) (1); protein/peptide distribution: abnormal (sodium chloride) (6); protein/peptide distribution: abnormal (glucose) (2); protein/peptide distribution: abnormal (Calcofluor White) (2); protein/peptide distribution: abnormal (hydroxyurea) (2); protein/peptide distribution: abnormal (nocodazole) (2); protein/peptide distribution: abnormal (ethanol) (4); protein/peptide distribution: abnormal (L-cysteine) (1); protein/peptide distribution: abnormal (hydrogen peroxide) (1); protein/peptide distribution: abnormal (lysine) (1); protein/peptide distribution: abnormal (leptomycin B) (1); protein/peptide distribution: abnormal (benomyl) (1); protein/peptide distribution: abnormal (phleomycin D1) (2); protein/peptide distribution: abnormal (L-methionine) (1); protein/peptide distribution: abnormal (phleomycin) (1); protein/peptide distribution: abnormal (acetic acid) (1); protein/peptide distribution: abnormal (1-NA-PP1) (1); protein/peptide distribution: abnormal (galactose) (1); protein/peptide distribution: abnormal (CK-666) (1)
